positive regulation of antibody-dependent cellular cytotoxicity (GO:0001815)
Homo sapiens, miEAA, GO Annotations indirect mature

microRNAs (23):
hsa-miR-4430, hsa-miR-3135b, hsa-miR-455-3p, hsa-miR-6126, hsa-miR-6879-3p, hsa-miR-296-3p, hsa-miR-3620-3p, hsa-miR-605-3p, hsa-miR-6773-3p, hsa-miR-143-5p, hsa-miR-5582-5p, hsa-miR-4493, hsa-miR-92a-3p, hsa-miR-500b-3p, hsa-miR-339-5p, hsa-miR-122-5p, hsa-miR-10b-5p, hsa-miR-10a-5p, hsa-miR-6770-5p, hsa-miR-504-3p, hsa-miR-3652, hsa-miR-218-5p, hsa-miR-124-3p
